# Abnormal renal function

Organism: Homo sapiens
Source: DisGeNET, all sources
Class: Pathologic Function

Score 0.1 to 0.3 (12):
- CASR (calcium sensing receptor)
- CDK4 (cyclin dependent kinase 4)
- MDM2 (MDM2 proto-oncogene)
- MYO5B (myosin VB)
- PAX2 (paired box 2)
- PIGA (phosphatidylinositol glycan anchor biosynthesis class A)
- STX3 (syntaxin 3)
- HMGA2 (high mobility group AT-hook 2)
- ELP1 (elongator acetyltransferase complex subunit 1)
- AMMECR1 (AMMECR nuclear protein 1)
- TMEM216 (transmembrane protein 216)
- KIF26B (kinesin family member 26B)

UMLS: C0151746
